Organism: Caenorhabditis elegans
Source: Gene Ontology annotations
Aspect: biological process
Evidence codes: IMP mutant phenotype

Genes annotated directly (1):
- gcy-1 (Receptor-type guanylate cyclase gcy-1): involved in, IMP (occurs in ASER) PMID:19523832

GO term: response to potassium ion
Any process that results in a change in state or activity of a cell or an organism (in terms of movement, secretion, enzyme production, gene expression, etc.) as a result of a potassium ion stimulus.
Identifier: GO:0035864
Synonyms: response to K+ ion; response to potassium
Parent terms: is a response to metal ion
